microRNA set: SRPR
Species: Homo sapiens
Database: miEAA, NPInter mature

microRNAs (110):
- hsa-miR-1178-3p
- hsa-miR-1207-3p
- hsa-miR-1237-3p
- hsa-miR-126-3p
- hsa-miR-1264
- hsa-miR-1285-3p
- hsa-miR-1288-3p
- hsa-miR-1301-3p
- hsa-miR-1324
- hsa-miR-137-3p
- hsa-miR-138-2-3p
- hsa-miR-139-3p
- hsa-miR-149-3p
- hsa-miR-154-3p
- hsa-miR-15a-3p
- hsa-miR-15b-3p
- hsa-miR-16-1-3p
- hsa-miR-195-3p
- hsa-miR-203a-3p
- hsa-miR-2054
- hsa-miR-2115-3p
- hsa-miR-2116-3p
- hsa-miR-23a-3p
- hsa-miR-23b-3p
- hsa-miR-24-1-5p
- hsa-miR-24-2-5p
- hsa-miR-25-3p
- hsa-miR-26a-2-3p
- hsa-miR-26b-3p
- hsa-miR-27b-3p
- hsa-miR-29b-2-5p
- hsa-miR-302f
- hsa-miR-30a-3p
- hsa-miR-30b-3p
- hsa-miR-30c-1-3p
- hsa-miR-30c-2-3p
- hsa-miR-30d-3p
- hsa-miR-30e-3p
- hsa-miR-3144-3p
- hsa-miR-3161
- hsa-miR-3162-5p
- hsa-miR-3166
- hsa-miR-3169
- hsa-miR-3176
- hsa-miR-3179
- hsa-miR-3192-5p
- hsa-miR-32-3p
- hsa-miR-3202
- hsa-miR-320a-3p
- hsa-miR-320b
- hsa-miR-320c
- hsa-miR-320d
- hsa-miR-326
- hsa-miR-330-3p
- hsa-miR-335-3p
- hsa-miR-337-3p
- hsa-miR-340-3p
- hsa-miR-34b-3p
- hsa-miR-363-3p
- hsa-miR-367-3p
- hsa-miR-374b-3p
- hsa-miR-380-3p
- hsa-miR-410-3p
- hsa-miR-412-3p
- hsa-miR-422a
- hsa-miR-424-3p
- hsa-miR-4257
- hsa-miR-4259
- hsa-miR-4266
- hsa-miR-4275
- hsa-miR-4282
- hsa-miR-4313
- hsa-miR-4314
- hsa-miR-4316
- hsa-miR-4320
- hsa-miR-4325
- hsa-miR-449b-3p
- hsa-miR-450b-3p
- hsa-miR-452-3p
- hsa-miR-485-3p
- hsa-miR-487a-3p
- hsa-miR-491-3p
- hsa-miR-497-3p
- hsa-miR-498-5p
- hsa-miR-499a-3p
- hsa-miR-503-5p
- hsa-miR-505-3p
- hsa-miR-507
- hsa-miR-513a-3p
- hsa-miR-518c-3p
- hsa-miR-548k
- hsa-miR-548v
- hsa-miR-557
- hsa-miR-568
- hsa-miR-571
- hsa-miR-577
- hsa-miR-578
- hsa-miR-590-3p
- hsa-miR-593-3p
- hsa-miR-612
- hsa-miR-631
- hsa-miR-643
- hsa-miR-6835-3p
- hsa-miR-6838-5p
- hsa-miR-760
- hsa-miR-764
- hsa-miR-889-3p
- hsa-miR-92a-1-5p
- hsa-miR-92b-3p
- hsa-miR-944
